Gene list: Eye_CT2_Muller glia
Species: Homo sapiens
Database: Harmonizome dataset HuBMAP ASCT+B Augmented with RNA-seq Coexpression
Set type: cell type
Association: gene-cell type associations from curated genetic association studies
Measurement: association by various assays and literature curation

Genes (9):
CLU, SLC1A3, GFAP, RLBP1, DKK3, GLUL, CRABP1, APOE, CRYM
